Relations of Homo sapiens SNTG1 in curated interaction databases, through Pathway Commons

SNTG1 interacts with ACADSB (BioGRID) [PMID 33961781]; ADRA1D (HPRD) [PMID 16533813]; BCL7B (BioGRID) [PMID 33961781]; BTRC (BioGRID) [PMID 33961781]; CES2 (BioGRID) [PMID 33961781]; CTBP2 (BioGRID) [PMID 33961781]; CTNNAL1 (BioGRID) [PMID 33961781]; DGKZ (HPRD) [PMID 11352924]; DMD (BioGRID/HPRD) [PMID 10747910, 33961781]; DTNA (BioGRID/HPRD) [PMID 10747910, 33961781]; DTNB (BioGRID/HPRD) [PMID 10747910, 33961781]; ECM1 (BioGRID) [PMID 33961781]; FGF2 (BioGRID) [PMID 8609172]; HIBADH (BioGRID) [PMID 33961781]; KCNA4 (HPRD) [PMID 11352924]; LRRC4B (BioGRID) [PMID 33961781]; MLYCD (BioGRID) [PMID 33961781]; PLEKHA1 (BioGRID) [PMID 15485858]; PLEKHA2 (IntAct/BioGRID) [PMID 32296183]; RNASEH1 (BioGRID) [PMID 33961781]; SLC22A4 (BioGRID) [PMID 33961781]; SNAP23 (BioGRID) [PMID 12877659]; SNTA1 (BioGRID) [PMID 33961781]; SNTB1 (BioGRID) [PMID 33961781]; SNTB2 (BioGRID) [PMID 33961781].
SNTG1 interacts with STXBP3 (BioGRID) [PMID 12832401]; TGFBR1 (BIND/HPRD) [PMID 15761153]; UBC (BioGRID) [PMID 23314748]; UTRN (BioGRID) [PMID 33961781]; VPS45 (BioGRID) [PMID 11062261]; VTN (IntAct/BioGRID) [PMID 32296183].
SNTG1 is in a complex with AQP4 (CORUM) [PMID 22328087]; ATP1B1 (CORUM) [PMID 22328087]; DAG1 (IntAct) [PMID 14681455, 19899002, 29068540]; DMD (IntAct) [PMID 14681455, 19899002, 29068540]; DTNB (IntAct) [PMID 14681455, 19899002, 29068540]; KCNJ10 (CORUM) [PMID 22328087]; MLC1 (CORUM) [PMID 22328087]; SGCE (IntAct) [PMID 14681455, 19899002, 29068540]; SGCZ (IntAct) [PMID 14681455, 19899002, 29068540]; SNTA1 (IntAct) [PMID 14681455, 19899002, 29068540]; TRPV4 (CORUM) [PMID 22328087].